Cell type: Granulosa cell, Ovary, Ovarian Cancer
Species: Mus musculus
Database: CellMarker 2.0
Cell Ontology: CL:0000501
Papers: Constitutive expression of progesterone receptor isoforms promotes the development of hormone-dependent ovarian neoplasms. Science signaling 2020 (PMID 33023986)
Tissue: Ovary
Condition: Ovarian Cancer

Marker genes (4):
- Foxl2 (forkhead box L2): experiment (PMID 33023986)
- Foxo1 (forkhead box O1): experiment (PMID 33023986)
- Gata4 (GATA binding protein 4): experiment (PMID 33023986)
- Inhbb (inhibin beta-B): experiment (PMID 33023986)
